regulation of DNA methylation
Homo sapiens, miEAA, miRPathDB GO Biological process mature

microRNAs (7):
hsa-miR-129-2-3p, hsa-miR-17-5p, hsa-miR-199a-3p, hsa-miR-19a-3p, hsa-miR-212-3p, hsa-miR-30a-3p, hsa-miR-30e-3p
